Organism: Homo sapiens
Source: Harmonizome dataset GO Molecular Function Annotations 2023
Set type: molecular function
Association: gene-molecular function associations from curated gene annotations
Measurement: association by literature curation

Genes (9):
- ALG10 (ALG10 alpha-1,2-glucosyltransferase)
- ALG10B (ALG10 alpha-1,2-glucosyltransferase B)
- ALG6 (ALG6 alpha-1,3-glucosyltransferase)
- ALG8 (ALG8 alpha-1,3-glucosyltransferase)
- GBA1 (glucosylceramidase beta 1)
- GBA2 (glucosylceramidase beta 2)
- POGLUT1 (protein O-glucosyltransferase 1)
- POGLUT2 (protein O-glucosyltransferase 2)
- POGLUT3 (protein O-glucosyltransferase 3)

Gene list: glucosyltransferase activity
Catalysis of the transfer of a glucosyl group to an acceptor molecule, typically another carbohydrate or a lipid. (Gene Ontology, GO_0046527)
Link: http://amigo.geneontology.org/amigo/term/GO:0046527
